GO term: Golgi vesicle transport
Species: Dictyostelium discoideum
Database: Gene Ontology annotations
Description: The directed movement of substances into, out of or within the Golgi apparatus, mediated by vesicles.
Identifier: GO:0048193
Parent terms: is a vesicle-mediated transport
Child terms with annotated genes: endoplasmic reticulum to Golgi vesicle-mediated transport (49); retrograde vesicle-mediated transport, Golgi to endoplasmic reticulum (22); intra-Golgi vesicle-mediated transport (24); post-Golgi vesicle-mediated transport (23); early endosome to Golgi transport (6); late endosome to Golgi transport (1); COPI-coated vesicle budding (2); Golgi vesicle budding (2); vesicle fusion with Golgi apparatus (3)
Aspect: biological process
Evidence codes: IBA biological aspect of ancestor; IEA electronic annotation

Genes annotated directly (1):
- DDB_G0287445 (hypothetical protein): involved in, IBA

Genes annotated directly: involved in, IEA (8):
DDB_G0275331 DDB_G0278643 DDB_G0281693 syn10 syn6 trappc10-1 trappc10-2 trappc3

Further genes annotated to more specific terms (100):
- ap1g1 (AP-1 complex gamma 1 subunit)
- ap3d1 (adaptor-related protein complex 3, delta 1 subunit)
- ap3s1 (sigma adaptin)
- apm1 (clathrin-adaptor medium chain AP-1)
- apm2 (clathrin-adaptor medium chain AP-2)
- apm3 (clathrin-adaptor medium chain AP-3)
- apm4 (clathrin-adaptor medium chain AP-4)
- arfrp1 (ADP-ribosylation factor-like protein)
- atp9b (ATPase, class II, type 9B)
- cog1 (oligomeric Golgi complex component)
- cog2 (oligomeric Golgi complex component)
- cog3 (Sec34-like family protein)
- cog4 (oligomeric Golgi complex component)
- cog5 (oligomeric Golgi complex component)
- cog6 (oligomeric Golgi complex component)
- copA (WD40 repeat-containing protein)
- copB (adaptin N-terminal domain-containing protein)
- copB2 (WD40 repeat-containing protein)
- copE (coatomer protein complex epsilon subunit)
- copG (adaptin N-terminal domain-containing protein)
- copZ1 (clathrin adaptor complex, small chain family protein)
- cpras1 (Ras GTPase domain-containing protein)
- DDB_G0268320 (hypothetical protein)
- DDB_G0268702 (hypothetical protein)
- DDB_G0269368 (hypothetical protein)
- DDB_G0269942 (hypothetical protein)
- DDB_G0270040 (hypothetical protein)
- DDB_G0270150 (centrosomal protein 103 kDa)
- DDB_G0270698 (hypothetical protein)
- DDB_G0271044 (hypothetical protein)
- DDB_G0271088 (hypothetical protein)
- DDB_G0271388 (Dor1-like protein)
- DDB_G0271968 (hypothetical protein)
- DDB_G0273467 (hypothetical protein)
- DDB_G0273579 (hypothetical protein)
- DDB_G0274803 (hypothetical protein)
- DDB_G0277997 (hypothetical protein)
- DDB_G0278709 (hypothetical protein)
- DDB_G0279479 (hypothetical protein)
- DDB_G0279731 (hypothetical protein)
- DDB_G0280921 (Phox domain-containing protein)
- DDB_G0280993 (DUF1692 family protein)
- DDB_G0281429 (hypothetical protein)
- DDB_G0281627 (Arf GTPase activating protein)
- DDB_G0282209 (type A von Willebrand factor domain-containing protein)
- DDB_G0283011 (hypothetical protein)
- DDB_G0283055 (RabGAP/TBC domain-containing protein)
- DDB_G0283831 (hypothetical protein)
- DDB_G0285711 (hypothetical protein)
- DDB_G0286167 (WD-40 repeat-containing protein)
- DDB_G0286735 (hypothetical protein)
- DDB_G0286811 (hypothetical protein)
- DDB_G0289909 (hypothetical protein)
- DDB_G0291374 (transmembrane protein)
- DDB_G0292148 (Arf GTPase activating protein)
- DDB_G0292396 (hypothetical protein)
- DDB_G0292680 (hypothetical protein)
- DDB_G0293086 (hypothetical protein)
- DDB_G0293106 (hypothetical protein)
- DDB_G0293128 (hypothetical protein)
- DDB_G0293712 (longin domain-containing protein)
- empA (hypothetical protein)
- empB (hypothetical protein)
- empC (hypothetical protein)
- ergic3 (endoplasmic reticulum-golgi intermediate compartment protein 3)
- exoc1 (exocyst complex subunit 1)
- exoc4 (exocyst complex subunit 4)
- exoc6 (exocyst complex subunit 6)
- exoc8 (exocyst complex subunit 8)
- golt1 (golgi transport protein 1)
- nsfA (N-ethylmaleimide-sensitive fusion protein)
- phg1a (TM9 protein A)
- rab14 (Rab GTPase)
- rab6 (Rab GTPase)
- rabggta (Rab geranylgeranyltransferase alpha subunit)
- rabif (Mss4-like family protein)
- rer1 (hypothetical protein)
- sarA (ARF/SAR superfamily protein)
- sarB (ARF/SAR superfamily protein)
- scdA (C-terminal CASP domain-containing protein)
- scfd1 (Sec1-like family protein)
- sec13 (WD40 repeat-containing protein)
- sec20 (sec20 family protein)
- sec23 (hypothetical protein)
- sec24 (hypothetical protein)
- sec24l (hypothetical protein)
- sec31 (WD40 repeat-containing protein)
- sort1 (PDZ domain-containing protein)
- syn5 (t-SNARE family protein)
- syn7B (hypothetical protein)
- tmem115 (transmembrane protein)
- trappc2 (trafficking protein particle complex subunit 2)
- trappc2l (trafficking protein particle complex subunit 2-like protein)
- trappc4 (trafficking protein particle complex subunit 4)
- tstD
- vps45 (Sec1-like family protein)
- wimA (hypothetical protein)
- yipf5 (Yip1 domain-containing protein)
- yipf6 (Yip1 domain-containing protein)
- ykt6 (longin domain-containing protein)
